forearm
Homo sapiens, Harmonizome dataset GeneRIF Biological Term Annotations

The part of the arm between the elbow and the wrist; also: the corresponding part in other vertebrates. (BRENDA Tissue and Enzyme Source Ontology, BTO_0001447)

Set type: biological term
Association: gene-biological term associations from literature-supported statements describing functions of genes
Measurement: association by literature curation

Genes (18):
- ADA (adenosine deaminase)
- ADRB2 (adrenoceptor beta 2)
- AMPD1 (adenosine monophosphate deaminase 1)
- APLN (apelin)
- CALCR (calcitonin receptor)
- CRP (C-reactive protein)
- EPHX2 (epoxide hydrolase 2)
- FASLG (Fas ligand)
- IL36A (interleukin 36 alpha)
- IL6 (interleukin 6)
- LEP (leptin)
- LEPR (leptin receptor)
- MEF2C (myocyte enhancer factor 2C)
- NFE2L2 (NFE2 like bZIP transcription factor 2)
- NOS1 (nitric oxide synthase 1)
- NPPC (natriuretic peptide C)
- SELE (selectin E)
- VDR (vitamin D receptor)
